Compound: CL-400152
Species: Homo sapiens
Database: Probes & Drugs

Targets (12):
- ALDH1A1 (aldehyde dehydrogenase 1 family member A1): biochemical pActivity 4.42
- AMPC: biochemical pActivity 4.3
- CAWG_05553: cellular pActivity 5.85
- FTL (ferritin light chain): biochemical pActivity 4.45
- HSP90AA1 (heat shock protein 90 alpha family class A member 1): biochemical pActivity 5.48
- HTT (huntingtin): biochemical pActivity 5.0
- LMNA (lamin A/C): biochemical pActivity 4.9
- MAPT (microtubule associated protein tau): biochemical pActivity 5.4
- PF3D7_1443900: biochemical pActivity 5.37
- RORC (RAR related orphan receptor C): biochemical pActivity 6.1
- SKA: biochemical pActivity 5.97
- TGR: biochemical pActivity 4.4
